# mmu-miR-125a-5p

Organism: Mus musculus
Source: Enrichr library miRTarBase 2017
Set type: experimentally supported targets of a microRNA
Resource: http://mirtarbase.mbc.nctu.edu.tw/

Genes (27):
Antxr2 C15ORF62 Cbx7 Dqx1 Foxk1 Hif1an Ifng Il13 Il1rn Jmy Lars2 Madd Mgat4a Mtf1 Ppp1ca Ppp2ca Ptpn18 Ptpn7 Snrnp40 Stat1 Stat3 Traf6 Trim71 Tspan12 Uvrag
Vsir Wdr25
